Organism: Homo sapiens
Source: miEAA, miRPathDB GO Cellular component mature

microRNAs (2):
- hsa-miR-3200-3p
- hsa-miR-92a-3p

microRNA set: cytoplasmic microtubule
